Organism: Escherichia coli K-12
Source: Gene Ontology annotations
Aspect: biological process
Evidence codes: IEA electronic annotation

Genes annotated directly (2):
- anmK (anhydro-N-acetylmuramic acid kinase): involved in, IEA
- murQ (N-acetylmuramic acid 6-phosphate etherase): involved in, IEA

GO term: 1,6-anhydro-N-acetyl-beta-muramic acid catabolic process
The chemical reactions and pathways resulting in the breakdown of 1,6-anhydro-N-acetylmuramic acid, the 1,6-anhydro-derivative of N-acetyl-beta-muramic acid.
Identifier: GO:0097175
Synonyms: 1,6-anhydro-N-acetyl-beta-muramate breakdown; 1,6-anhydro-N-acetyl-beta-muramate catabolic process; 1,6-anhydro-N-acetyl-beta-muramate catabolism; 1,6-anhydro-N-acetyl-beta-muramate degradation; 1,6-anhydro-N-acetyl-beta-muramic acid breakdown; 1,6-anhydro-N-acetyl-beta-muramic acid catabolism
Parent terms: is a monocarboxylic acid catabolic process
